Asthma
Homo sapiens, Harmonizome dataset ClinVar Gene-Phenotype Associations 2025

A chronic respiratory disease manifested as difficulty breathing due to the narrowing of bronchial passageways.. Tendency of the smooth muscle of the tracheobronchial tree to contract more intensely in response to a given stimulus than it does in the response seen in normal individuals. This condition is present in virtually all symptomatic patients with asthma. The most prominent manifestation of this smooth muscle contraction is a decrease in airway caliber that can be readily measured in the pulmonary function laboratory.|A form of bronchial disorder with three distinct components: airway hyper-responsiveness (RESPIRATORY HYPERSENSITIVITY), airway INFLAMMATION, and intermittent AIRWAY OBSTRUCTION. It is characterized by spasmodic contraction of airway smooth muscle, WHEEZING, and dyspnea (DYSPNEA, PAROXYSMAL).|A bronchial disease that is characterized by chronic inflammation and narrowing of the airways, which is caused by a combination of environmental and genetic factors resulting in recurring periods of wheezing (a whistling sound while breathing), chest tightness, shortness of breath, mucus production and coughing. The symptoms appear due to a variety of triggers such as allergens, irritants, respiratory infections, weather changes, excercise, stress, reflux disease, medications, foods and emotional anxiety. (Experimental Factor Ontology, EFO_0000270)

Link: http://www.omim.org/entry/616452
Set type: phenotype
Association: gene-phenotype associations by crowd-sourced curation
Measurement: genetic association by literature curation

Genes (2):
- TBX21 (T-box transcription factor 21)
- CARD11 (caspase recruitment domain family member 11)
